Organism: Rattus norvegicus
Source: Gene Ontology annotations
Aspect: biological process
Evidence codes: IBA biological aspect of ancestor; IEA electronic annotation; ISO sequence orthology; ISS sequence or structural similarity

Genes annotated directly (6):
- Gper1 (G protein-coupled estrogen receptor 1): involved in, ISO
- Olr59 (olfactory receptor 59): involved in, ISS; ISO
- Abhd2 (abhydrolase domain containing 2, acylglycerol lipase): involved in, IBA; ISO
- Zdhhc7 (zDHHC palmitoyltransferase 7): involved in, ISO
- Pgr (progesterone receptor): involved in, IEA
- Esr1 (estrogen receptor 1): involved in, IEA; ISO

Further genes annotated to more specific terms (61):
- Ahr (aryl hydrocarbon receptor)
- Andpro (androgen regulated protein)
- Ar (androgen receptor)
- C13h1orf116 (similar to human chromosome 1 open reading frame 116)
- Calcoco1 (calcium binding and coiled coil domain 1)
- Carm1 (coactivator-associated arginine methyltransferase 1)
- Ccdc62 (coiled-coil domain containing 62)
- Cst11 (cystatin 11)
- Daxx (death-domain associated protein)
- Ddx17 (DEAD-box helicase 17)
- Ddx5 (DEAD-box helicase 5)
- Defa3 (defensin alpha 3)
- Dnaja1 (DnaJ heat shock protein family (Hsp40) member A1)
- Errfi1 (ERBB receptor feedback inhibitor 1)
- Esr2 (estrogen receptor 2)
- Esrra (estrogen related receptor, alpha)
- Esrrb (estrogen-related receptor beta)
- Esrrg (estrogen-related receptor gamma)
- Fkbp4 (FKBP prolyl isomerase 4)
- Hdac2 (histone deacetylase 2)
- Jak2 (Janus kinase 2)
- Kdm3a (lysine demethylase 3A)
- Kdm4c (lysine demethylase 4C)
- Klf9 (KLF transcription factor 9)
- Med1 (mediator complex subunit 1)
- Ncoa1 (nuclear receptor coactivator 1)
- Nedd4 (NEDD4 E3 ubiquitin protein ligase)
- Nkx3-1 (NK3 homeobox 1)
- Nr1h3 (nuclear receptor subfamily 1, group H, member 3)
- Nr3c1 (nuclear receptor subfamily 3, group C, member 1)
- Nr3c2 (nuclear receptor subfamily 3, group C, member 2)
- Padi2 (peptidyl arginine deiminase 2)
- Paqr8 (progestin and adipoQ receptor family member 8)
- Park7 (Parkinsonism associated deglycase)
- Pde3a (phosphodiesterase 3A)
- Phb1 (prohibitin 1)
- Pias2 (protein inhibitor of activated STAT, 2)
- Pou4f2 (POU class 4 homeobox 2)
- Ppara (peroxisome proliferator activated receptor alpha)
- Ppargc1b (PPARG coactivator 1 beta)
- Psmc3ip (PSMC3 interacting protein)
- Ptges3 (prostaglandin E synthase 3)
- Rbfox2 (RNA binding fox-1 homolog 2)
- Rhoa (ras homolog family member A)
- Rhoxf13 (Rhox homeobox family member 13)
- Rwdd1 (RWD domain containing 1)
- Rxra (retinoid X receptor alpha)
- Rxrb (retinoid X receptor beta)
- Rxrg (retinoid X receptor gamma)
- Safb (scaffold attachment factor B)
- Scgb2a1 (secretoglobin, family 2A, member 1)
- Src (SRC proto-oncogene, non-receptor tyrosine kinase)
- Taf7 (TATA-box binding protein associated factor 7)
- Tmf1 (TATA element modulatory factor 1)
- Trerf1 (transcriptional regulating factor 1)
- Trip4 (thyroid hormone receptor interactor 4)
- Ube3a (ubiquitin protein ligase E3A)
- Ubr5 (ubiquitin protein ligase E3 component n-recognin 5)
- Wbp2 (WW domain binding protein 2)
- Ywhah (tyrosine 3-monooxygenase/tryptophan 5-monooxygenase activation protein, eta)
- Zmiz1 (zinc finger, MIZ-type containing 1)

GO term: steroid hormone receptor signaling pathway
The series of molecular signals mediated by a steroid hormone binding to a receptor.
Identifier: GO:0043401
Synonyms: steroid hormone mediated signalling; steroid hormone-mediated signaling pathway
Parent terms: is a hormone-mediated signaling pathway; part of cellular response to steroid hormone stimulus
Child terms with annotated genes: nuclear receptor-mediated steroid hormone signaling pathway (67)
